Organism: Canis lupus familiaris
Source: Gene Ontology annotations
Aspect: molecular function
Evidence codes: IBA biological aspect of ancestor; IEA electronic annotation

Genes annotated directly (2):
- COASY (Coenzyme A synthase): enables, IEA
- DCAKD: enables, IEA; IBA

GO term: dephospho-CoA kinase activity
Catalysis of the reaction: 3'-dephospho-CoA + ATP = ADP + CoA + 2 H+.
Identifier: GO:0004140
Parent terms: is a kinase activity; is a phosphotransferase activity, alcohol group as acceptor
